Organism: Danio rerio
Source: Gene Ontology annotations
Aspect: biological process
Evidence codes: IBA biological aspect of ancestor

Genes annotated directly (1):
- mthfd1l (methylenetetrahydrofolate dehydrogenase (NADP+ dependent) 1 like): involved in, IBA

GO term: 10-formyltetrahydrofolate biosynthetic process
The chemical reactions and pathways resulting in the formation of 10-formyltetrahydrofolate, the formylated derivative of tetrahydrofolate.
Identifier: GO:0009257
Synonyms: 10-formyl-THF biosynthesis; 10-formyl-THF biosynthetic process; 10-formyltetrahydrofolate anabolism; 10-formyltetrahydrofolate biosynthesis; 10-formyltetrahydrofolate formation; 10-formyltetrahydrofolate synthesis
Parent terms: is a 10-formyltetrahydrofolate metabolic process; is a dicarboxylic acid biosynthetic process; is a tetrahydrofolate biosynthetic process
